Organism: Homo sapiens
Source: MSigDB 2026.2.Hs, GO cellular component

Members (17):
ACTB ACTN2 ACTN4 CTTN CTTNBP2 FAM107A INA ITPKA ITSN1 KPTN MYH10 MYO6 MYO9B NEFH NEFL NEFM SPTBN2

Set: GOCC_POSTSYNAPTIC_CYTOSKELETON
postsynaptic cytoskeleton
Exact source: GO:0099571
